Organism: Homo sapiens
Source: Harmonizome dataset PFOCR Pathway Figure Associations 2023
Set type: pathway

Genes (17):
- FUT2 (fucosyltransferase 2 (H blood group))
- FUT9 (fucosyltransferase 9)
- POFUT3 (protein O-fucosyltransferase 3)
- GFUS (GDP-L-fucose synthase)
- POFUT1 (protein O-fucosyltransferase 1)
- FUCA1 (alpha-L-fucosidase 1)
- FUT4 (fucosyltransferase 4)
- GMDS (GDP-mannose 4,6-dehydratase)
- POFUT2 (protein O-fucosyltransferase 2)
- FPGT (fucose-1-phosphate guanylyltransferase)
- FUT8 (fucosyltransferase 8)
- POFUT4 (protein O-fucosyltransferase 4)
- FUT1 (fucosyltransferase 1 (H blood group))
- FCSK (fucose kinase)
- FUCA2 (alpha-L-fucosidase 2)
- FUT5 (fucosyltransferase 5)
- SLC35C1 (solute carrier family 35 member C1)

Gene list: PMC3081824__F5
Transcriptome Profiling of Bovine Milk Oligosaccharide Metabolism Genes Using RNA-Sequencing (Pathway Figure Optical Character Recognition, )
Study: PMC3081824
Link: https://pfocr.wikipathways.org/figures/PMC3081824__F5.html
